Organism: Mus musculus
Source: Alliance of Genome Resources disease annotations
Evidence codes: IEA electronic annotation

Associated genes (2):
- H2-Eb1 (histocompatibility 2, class II antigen E beta): implicated via orthology, IEA based on HLA-DRB1 (Hsa)
- H2-Eb2 (histocompatibility 2, class II antigen E beta2): implicated via orthology, IEA based on HLA-DRB1 (Hsa)

Disease: uveoparotid fever
A sarcoidosis that is characterized by unilateral facial nerve palsy, parotid gland enlargement, anterior uveitis, and low grade fever, and develops_from a type IV hypersensitivity reaction with noncaseating granulomatous infiltration of especially the parotid glands which compresses the facial nerve.
Identifier: DOID:13404
Synonyms: Heerfordt's syndrome; Heerfordt syndrome; uveoparotid fevers; uveoparotitis
Parent terms: is a sarcoidosis
